Organism: Homo sapiens
Source: Enrichr library Rummagene kinases
Set type: gene sets mined from supplementary tables of open-access papers
Resource: https://rummagene.com/

Genes (596):
COLEC12, NCAPH, INPP5D, ADAM10, DAPK1, TNFRSF25, RBBP4, ICOS, MYH9, H6PD, NCAPD2, PRSS1, SNAP91, DEK, PCNA, ARHGAP15, ARPC1B, DOCK11, TSN, VLDLR, TRAF3IP3, TRABD, ESPL1, ARHGDIB, SYTL3,
NLRC3, PIK3AP1, HDAC2, CAPRIN1, KIF21B, IGSF6, ELOA, TNC, JMJD7, WDFY4, COL6A1, PIP4K2A, APOD, CDT1, TENT5A, CBFB, CD5, GCC1, ELMO1, PPIA, FSTL1, CD200R1L, PTPN7, ELN, PLEKHO1,
IARS1, ABCD2, TBC1D4, SYNGR2, UBR2, CIP2A, LIPA, SOCS5, MRPS35, ATP12A, RBM6, GPX7, LOX, PLD4, CPSF3, CD74, SMC4, IGF2BP3, RRM2, NDC80, CORO1C, MAN2B2, YBX1, PRKCQ, OTOA,
PRSS3P2, AK7, PPP6R2, MBOAT1, CYTH1, ODF2, CBX3, ID2, FAP, GMIP, MEP1A, GPR171, ARMC7, ITK, POGLUT3, ZYX, MAPK9, CXCL14, ABCG4, MKI67, ONECUT3, CCL4, CHST2, DGKD, TXK,
HSD17B2, CCR4, IL21R, RCN1, DUSP4, DHFR2, STIL, IL2RG, LYSMD2, CYTIP, DUSP10, IL2RA, TREM2, KLHL42, ATP8B1, IL7R, SMCR8, TFRC, RCSD1, E2F5, CKS1B, PRR5, CENPC, MPP7, TNFRSF9,
ATP5F1A, LRP5, KIF4B, RPA1, SRSF1, PDE7B, ACTR2, ANXA6, RABGGTB, HAUS8, RHOG, PCSK1, CCL19, CD247, CD226, DHFR, UBXN4, NMT2, MIEN1, CMTM3, P4HA3, PRELP, RAD51, ERCC6L, IRF2BP2,
RCC2, PLK1, BMP2K, PAPSS1, GOLGA7, KIF15, EFHD2, PTTG1IP, NPL, TNFRSF13C, DNASE2, EPRS1, GPR35, DNASE2B, GUSB, ADAMTS7, PARVG, CENPE, RANGAP1, MEF2C, SLC35G2, GPR18, RPL15, PRDX4, PELO,
ARGLU1, CBX4, MCM3, RFC1, SLC24A4, TBXA2R, SPC25, MSL1, RPN2, MFAP3L, ASPM, ADNP, LRRC32, SCFD1, CCL4L1, TNFRSF1B, CDC20, SQLE, EDEM2, HCLS1, MYD88, CCNE2, CLMP, KIF4A, CRTAC1,
GLDN, CCDC80, LSM4, GEN1, ZNF281, AARS1, COMP, ACSL4, DOCK2, ETV4, LGMN, CTBP1, COL4A2, MCM6, COL6A2, SLC29A3, RAC2, ABHD14A, CBX7, CLSPN, SPON2, LYZ, RAB38, KIF20A, KLF12,
CSE1L, SFRP4, MAD2L1, SRSF2, MIPEP, NNT, SPARC, CLTA, RCAN3, CDK2, TESC, MYLIP, RBM15, AMDHD1, HMOX1, TLN1, PRKCB, PLXNC1, TOP2A, SEC24D, MTPN, SESN3, FANCD2, PGK1, CENPM,
ITGA4, DHRS7, NRCAM, CHL1, CSF1R, IGSF10, B3GNT4, GASK1A, HMGB1, CDKN2C, EEF2, HIC1, DEF6, PINLYP, RRBP1, PRF1, NAIF1, PRSS3, KYAT3, CTSD, KPNA2, LAMP3, ATP5MC3, CD3D, SELP,
MZB1, ORAI2, SLC5A10, RPS23, MERTK, SELENOP, HNRNPK, SLC4A8, GIT2, KRT75, SH3GL3, SAMSN1, DERA, MAMDC2, RPL22L1, ME1, DGKZ, LRPAP1, SH3KBP1, FBLN2, ATP6AP1, ARHGAP45, RNASEL, MMP7, LARP6,
H2AZ2, CTU2, KLHL18, PLCG1, NT5C1B-RDH14, LIMD2, SEMA3D, SMC2, CP, C1QTNF6, GPNMB, SRGN, THBS2, HTRA1, RAB37, UNC50, NOS2, PDE3B, RAB44, WEE2, COL5A2, TMEM120B, RAB3GAP2, IPO8, ANP32E,
NCAPH2, INCENP, TTC32, RASGRP1, LIMD1, EXT2, TGFBR2, ITGB1, DCK, OLFML3, SAT1, ATP6V0D2, ALDH18A1, LCP1, MRC2, LHFPL2, CCR8, LAPTM5, STK10, ACOD1, PHOSPHO1, PAK1IP1, IQGAP2, SFXN1, GCLC,
GRAP2, PIK3CD, DSN1, PLA2R1, PHF19, MAPKAPK2, GRAPL, BUB1B, MRPS14, TNFSF4, TLR6, BAZ1B, HNF1A, ZFHX4, FHL1, ITGB2, TIMP2, FLI1, MTAP, ACSBG2, UBASH3A, SPG11, GSAP, SPI1, CTLA4,
ARID3A, SPG21, PLEKHF1, COL3A1, FGD3, NUCB2, SPCS3, CYRIA, OGN, GPR146, ZAP70, TMEM181, TMEM156, DUT, DLGAP5, FGF16, DOCK8, SOCS1, IL9R, SPINK5, GTSE1, LAMA4, KIF11, ME3, VPS26A,
GLT8D2, UBE2C, CTSC, COTL1, ASCC1, OGDH, AQR, PLCG2, BUB1, MYOF, TRPC1, CTSS, CD200R1, PTPRC, TNRC6C, MAP2K2, CPN2, KCNQ1, HMGN2, GFI1, STMN1, MYB, STK38, MAP4K4, CENPO,
LAG3, PBK, BSG, COL2A1, ZNF217, IRAG2, LRRC17, EREG, FNBP1, MSTO1, SH2D2A, ATRN, KNL1, TPX2, NAGA, BRCA2, VSIG4, C1QA, SEPTIN6, CHD5, HPS5, CD7, KDR, SFPQ, SSR2,
GPR174, TGM3, CD79B, GDI2, SULT1B1, SLC43A3, SASS6, RPS15, DOK2, VEGFD, CXCR5, LOXL2, NASP, OTUD7A, COL12A1, TMEM64, BCAT1, PRSS2, DHX15, MAD2L1BP, TMEM131L, AREG, TRHDE, OMD, GPR183,
CYB561A3, LCP2, ASPN, SKAP1, PALD1, LBR, VRK1, MCM5, BRPF3, CCL4L2, SDCBP, STAT4, SH3BP4, MGP, NID1, SEPTIN9, AEBP1, E2F1, CD3E, F5, NUP210, GINS2, TTYH2, CDC45, TNFRSF18,
ABCA1, TNIK, UTP3, CARHSP1, RASA3, OLFM3, NT5C1B, CYP21A1P, CENPF, GRAP, FKBP10, CYP21A2, RPL27A, EGR1, NINJ1, BATF, MAP3K5, MMP23B, S1PR4, IFI30, KCNK5, EXO1, ARHGAP11A, GCNT1, GLIPR1,
KLHL36, DOCK10, EPB41, NAA20, ASS1, CCL17, ATF1, KDELR2, ZNF469, GRK3, SLC12A4, STAB1, IGF2, TRIM59, SLITRK6, DENND10P1, PREP, AIF1L, IFNAR1, CD4, JAKMIP1, ADAMTS2, FMNL1, ATP2A3, SASH3,
DENND10, SYK, ACTN1, RASSF5, PRC1, RDH8, TBC1D2B, MTFR2, MPP1, CIT, CD164, PLEKHA2, COL1A2, IFNAR2, LINGO1, RILPL2, SLC38A6, NCAPG2, COL6A3, TIPE1, MSN, PLCXD1, PATJ, TMEM26, CERKL,
GPI, GMPS, PPIB, QPCT, EME1, TXNDC5, SESN1, LMNB1, MASTL, FUT7, TMPO, PTPN6, FBLN1, JAK3, JCHAIN, COL5A1, RACGAP1, RASSF2, LSP1, ADAMTSL1, HIVEP1

Gene list: PMC4557936-pone.0136776.s006.xlsx-SKIN-Table S2 Loci Differentially Expressed Between Animals With Extreme IR In Spleen Sheet SPLEEN And Skin Sheet SKIN INSR
Study: PMC4557936
